Organism: Mus musculus
Source: Alliance of Genome Resources disease annotations
Evidence codes: IEA electronic annotation

Associated genes (1):
- Col4a2 (collagen, type IV, alpha 2): implicated via orthology, IEA based on COL4A2 (Hsa)

Disease: autosomal recessive brain small vessel disease 2B
A brain small vessel disease characterized by the onset of neurologic abnormalities in infancy or the first years of life, including global developmental delay, impaired intellectual development with poor or absent speech, seizures, and spastic quadriplegia that has material basis in homozygous or compound heterozygous mutation in the COL4A2 gene on chromosome 13q34.
Identifier: DOID:0061233
Synonyms: BSVD2B
Parent terms: is a autosomal recessive disease; is a brain small vessel disease
